Organism: Homo sapiens
Source: Harmonizome dataset GO Biological Process Annotations 2023
Set type: biological process
Association: gene-biological process associations from curated gene annotations
Measurement: association by literature curation

Genes (7):
- VRK1 (VRK serine/threonine kinase 1)
- PRKCA (protein kinase C alpha)
- NEK6 (NIMA related kinase 6)
- PRKCB (protein kinase C beta)
- LPIN1 (lipin 1)
- PLK1 (polo like kinase 1)
- CTDNEP1 (CTD nuclear envelope phosphatase 1)

Gene list: mitotic nuclear membrane disassembly
The cell cycle process in which the controlled breakdown of the nuclear envelope during mitotic cell division occurs. (Gene Ontology, GO_0007077)
Link: http://amigo.geneontology.org/amigo/term/GO_0007077
